# cdk2cyclin

Organism: Homo sapiens
Source: Harmonizome dataset GeneRIF Biological Term Annotations
Set type: biological term
Association: gene-biological term associations from literature-supported statements describing functions of genes
Measurement: association by literature curation

Genes (15):
- IFNG (interferon gamma)
- CCNB1 (cyclin B1)
- CCNE1 (cyclin E1)
- CCNA2 (cyclin A2)
- CDK4 (cyclin dependent kinase 4)
- CDKN1C (cyclin dependent kinase inhibitor 1C)
- CCND1 (cyclin D1)
- RB1 (RB transcriptional corepressor 1)
- CDK5 (cyclin dependent kinase 5)
- CDKN1A (cyclin dependent kinase inhibitor 1A)
- CDKN1B (cyclin dependent kinase inhibitor 1B)
- CDK2 (cyclin dependent kinase 2)
- CDK5R1 (cyclin dependent kinase 5 regulatory subunit 1)
- E2F1 (E2F transcription factor 1)
- POLL (DNA polymerase lambda)
